# borate efflux transmembrane transporter activity

Organism: Bos taurus
Source: Gene Ontology annotations
Aspect: molecular function
Evidence codes: IEA electronic annotation

Enables the transfer of borate from the inside of the cell to the outside of the cell across a membrane.

Genes annotated directly (1):
- SLC4A11 (solute carrier family 4 member 11): enables, IEA

Identifier: GO:0080139
Parent terms: is a efflux transmembrane transporter activity
